FLT3 (fms related receptor tyrosine kinase 3)
Homo sapiens, KEA3, ARCHS4.coexp library

Content: genes co-expressed with the kinase across public RNA-seq samples

Co-expressed genes (300):
ACSS1, ADAM28, ADGRE2, ADPGK, AFF1, AIF1, AK2, ANGPT1, ANKRD13D, ANKRD28, AOX2P, ARHGAP4, ARHGDIB, ARHGEF6, ARID1A, ARID1B, ARMC5, ATP8B4, AZU1, BAHCC1, BCL2, BCL7A, BLNK, BNIP3P41, BTK,
C1QTNF4, CACNA2D4, CALHM6, CARD8, CARD9, CAT, CBFA2T3, CD164, CD33, CD34, CD74, CDCA7, CDK14, CDK6, CEBPA, CENPUP2, CERKL, CHST11, CIITA, CLEC11A, CLEC9A, CNPY3, CNTRL, CPT1A, CPXM1,
CRYGD, CYTL1, DCK, DENND3, DNTT, DOCK11, DOCK2, DOCK8, DOK3, DUT, DYNLT5, EAF2, EEF1B2, EGFL7, EIF3E, ELF1, EMB, EMID1, ERG, ERLIN1, ESYT2, ETS2, ETV6, FAM117A, FAM30B,
FAM30C, FAM53B, FAM78A, FES, FLI1, FUT4, FUT7, GAB2, GAPT, GCSAML, GFI1, GLIPR1, GMFG, GNA15, GOLGA8J, GOLGA8M, GOLGA8N, GOLGA8Q, GOLGA8R, GRK2, GTF3A, GUCY1A1, H1-10, H1-3, H2BC6,
H3C11, H3C3, HACD4, HENMT1, HHEX, HLA-DMA, HLA-DPA1, HLA-DPB1, HLA-DRA, HLA-DRB3, HLX, HMGB3P12, HMX3, HOXA10, HOXA5, HOXA6, HOXA7, HOXA9, HSH2D, IDH2, IGHD2-15, IGHD3-10, IGHD3-9, IGHJ1, IGHJ1P,
IGHJ2P, IGLL1, IKZF1, IL3RA, INKA1, INPP5D, IQGAP2, IRAG2, IRAK3, IRF2BP2, IRF5, IRF8, ITGA4, ITGAL, JMJD1C, KATNBL1P1, KCNAB2, KCNQ5, KLF13, KLF6, LAIR1, LAT2, LCP1, LGALS9, LMO2,
LRRC70, LRRC75A, LRRFIP1, LY75, LYL1, LYZ, MACROH2A1, MAP3K1, MAPKAPK3, MAT2A, MBNL1, MCL1, MCM5, MED13L, MEF2C, MEF2D, MEIS1, MFNG, MICAL1, MIS18BP1, MPO, MRTFA, MS4A3, MSI2, MSRB3,
MYB, MYO15B, MYO18A, MYO1G, MZB1, NAPRT, NCF4, NFE2, NIN, NMI, NPR3, NRIP1, NRROS, NUCB2, NUP210, OR2M4, ORAI3, P2RX1, P2RY14, P2RY2, P2RY8, PAN3, PARVG, PAX5, PDE7A,
PIK3AP1, PIK3CG, PLAC8, PLCB2, PLD4, PLPPR3, PNRC1, PPP1R27, PPP6R1, PRAM1, PROM1, PRSS57, PSMB10, PTGER4, PTK2B, PTPN6, PTPN7, PYCARD, RAB37, RAB44, RAC2, RASGRP2, RCSD1, RFLNB, RFX8,
RGS19, RNASE2, RNASE3, RNF130, RNF220, RPL3, RPL5, RPL7, RPL9P8, RPS2, RPS3A, RPS3AP5, RPS6, RREB1, RUNX1, RUNX2, S100Z, SATB1, SELL, SEPTIN6, SERPINB1, SLC17A9, SLC22A16, SLC39A3, SLFN11,
SMIM24, SMIM3, SOCS2, SPINK2, SPN, SPNS3, SPTLC2, SRGN, SRSF5, STAG3L1, STAG3L3, STING1, SYK, SYNE3, TAOK3, TAPT1, TARBP1, TBC1D14, TEC, TFEC, TGFBRAP1, TIFAB, TMEM14EP, TNFSF13, TNFSF4,
TOP1MT, TPSB2, TPT1, TRA2B, TRBVB, TRIM74, TSPAN32, TSPOAP1, TTC24, TTC7A, UBA7, UBASH3B, UBE2J1, UHRF1, UHRF2, VAMP8, VAV3, VN1R38P, VPREB1, WDFY4, XYLT1, ZCCHC7, ZEB2, ZFP36L2, ZNF736
